microRNA set: 1110058L19Rik
Species: Mus musculus
Database: miEAA, miRTarBase mature

microRNAs (1):
- mmu-miR-425-5p
